Organism: Homo sapiens
Source: Enrichr library Rummagene transcription factors
Set type: gene sets mined from supplementary tables of open-access papers
Resource: https://rummagene.com/

Genes (21):
SLC9D1, EAPP, CHST11, PRIM2, KANSL1L, PDE4DIP, FOXN2, MPRIP, TDRKH, CAB39L, IDH1, NR2C2, PARG, ZFYVE16, FAS, TNFAIP3, TP53, DDX3X, VEZF1, TM9SF3, PDS5B

Gene set: PMC5908809-41467 2018 3987 MOESM9 ESM.xlsx-NKL-Gene GLIS2
Study: PMC5908809
